Gene class: Colon - Smooth muscle cells (cell type enriched in tissue)
Species: Homo sapiens
Database: Human Protein Atlas

Genes (75):
VASP DUSP3 HOPX DES TPM1 CNN1 NEXN ITGB1BP2 NIPAL3 TUBA1A MICALL1 MRGPRF ACTA2 CSRP1 FLNC TES ACTN1 TGFB1I1 SLC25A23 AOC3 HACD1 CFL2 ANXA6 ZYX SLMAP
SLC8A1 TUBB6 PTGES3L HSPB8 PTGFRN SRF TLN1 BAG2 SDC3 ACTG2 TSPAN18 C3orf70 TAGLN MSRB3 SYNM MDH1 MYLK CASQ2 PFN1 CETN2 VCL RSU1 MAP7D1 COXFA4 PDLIM3
CAVIN1 HSPB6 ACTB DSTN MYH11 TPM2 METTL24 MYOM1 ESYT1 PRSS23 DNAJB5 CPXM2 JPH2 SYNPO2 KCNMB1 NPTN FLNA MYADM HSPG2 SMTN MYL6 IDH2 HSPB1 MCAM MYL9
